Organism: Sus scrofa
Source: Gene Ontology annotations
Aspect: biological process
Evidence codes: ISS sequence or structural similarity

Genes annotated directly (1):
- ATAT1 (alpha tubulin acetyltransferase 1): involved in, ISS

GO term: alpha-tubulin acetylation
The addition of an acetyl group to the lysine 40 residue of alpha-tubulin.
Identifier: GO:0071929
Parent terms: is a internal peptidyl-lysine acetylation
